Transcription factor: NAC028 (AT1G65910) (part 1 of 3)
Species: Arabidopsis thaliana
Database: AGRIS AtRegNet

DAP-seq targets, PMID 27203113 (6305):
3BETAHSD/D1, 3xHMG-box1, 4CL1, 4CL5, 4CL8, 5PTase12, 5PTase14, A/N-InvF, A7, AAE12, AAE15, AAO2, AAP2, AAP3, AAP4, AAT, AATP1, ABAP1, ABC4, ABCA10, ABCA12, ABCA3, ABCA4, ABCA5, ABCA6,
ABCA7, ABCA8, ABCB11, ABCB12, ABCB14, ABCB17, ABCB19, ABCB2, ABCB21, ABCB3, ABCB7, ABCB9, ABCC10, ABCC11, ABCC12, ABCC14, ABCC4, ABCC7, ABCD1, ABCD2, ABCE3, ABCG1, ABCG10, ABCG11, ABCG12,
ABCG15, ABCG16, ABCG17, ABCG18, ABCG19, ABCG21, ABCG23, ABCG29, ABCG3, ABCG31, ABCG33, ABCG35, ABCG38, ABCG39, ABCG4, ABCG42, ABCG5, ABCG8, ABCG9, ABCI16, ABCI9, ABO1, ABO5, ABO6, ABR1,
ACAT2, ACBP1, ACHT3, ACLA-1, ACLA-2, ACO2, ACOS5, ACR3, ACR8, ACS, ACS1, ACS11, ACS2, ACS4, ACS5, ACS7, ACS8, ACS9, ACT12, ACT9, ACX2, ACYB-2, ADC2, ADL6, ADR1-L2,
ADS1, ADT5, AFO, AFP3, AGAL2, AGC1.5, AGC1.7, AGC2-1, AGF1, AGL102, AGL103, AGL105, AGL18, AGL20, AGL23, AGL50, AGL51, AGL56, AGL6, AGL8, AGL82, AGL83, AGL94, AGL95, AGL97,
AGO5, AGO7, AGP1, AGP12, AGP13, AGP14, AGP27, AGP3, AGP41, AGP6, AGT, AHL1, AHL18, AIB, AIG1, AIRP1, AIRP2, AKN2, AL7, ALA1, ALA2, ALATS, ALDH2B4, ALDH2C4, ALDH3F1,
ALDH3H1, ALE1, ALN, ALP, ALPHA DOX2, ALPHA-SNAP1, AME3, AMR1, AMT1;1, AMT1;2, AMT1;4, AMT2, AMY1, ANAC026, ANAC087, ANN5, ANNAT4, ANX2, AO1, AOR, AOS, AOX1A, AOX1B, AOX1C, AOX2,
AP4.3A, APG5, APG8A, APG9, APK, APK2A, APL, APR2, APRR4, APS2, APS4, APT5, APX3, APX6, AR781, ARAB-1, ARAD2, ARASP, ARCK1, ARD3, ARF1, ARF10, ARF16, ARF18, ARFA1F,
ARFB1A, ARG1, ARI10, ARI12, ARI13, ARI14, ARI16, ARI5, ARI6, ARI9, ARK2, ARL2, ARO1, ARO4, ARP2, ARPC1B, arpc2b, ARPC3, ARR6, ARR9, ARV1, ARV2, AS2, ASD2, ASE3,
ASHR2, ASL1, ASN3, ASP4, AST91, ASY2, AT-HSFA5, AT1G01130, AT1G01150, AT1G01180, AT1G01320, AT1G01390, AT1G01453, AT1G01540, AT1G01630, AT1G01660, AT1G01725, AT1G01980, AT1G02020, AT1G02460, AT1G02470, AT1G02540, AT1G02570, AT1G02575, AT1G02630,
AT1G02650, AT1G02670, AT1G02700, AT1G02830, AT1G03010, AT1G03020, AT1G03050, AT1G03230, AT1G03390, AT1G03400, AT1G03440, AT1G03457, AT1G03515, AT1G03520, AT1G03580, AT1G03620, AT1G03660, AT1G03670, AT1G03740, AT1G03990, AT1G04350, AT1G04360, AT1G04380, AT1G04457, AT1G04470,
AT1G04500, AT1G04570, AT1G04670, AT1G04680, AT1G04890, AT1G04910, AT1G04970, AT1G04990, AT1G05020, AT1G05030, AT1G05040, AT1G05270, AT1G05320, AT1G05510, AT1G05577, AT1G05615, AT1G05675, AT1G05700, AT1G05960, AT1G05990, AT1G06020, AT1G06148, AT1G06330, AT1G06340, AT1G06645,
AT1G06750, AT1G06860, AT1G06923, AT1G07050, AT1G07120, AT1G07190, AT1G07280, AT1G07330, AT1G07460, AT1G07500, AT1G07550, AT1G07615, AT1G07747, AT1G07850, AT1G07920, AT1G08040, AT1G08125, AT1G08340, AT1G08400, AT1G08790, AT1G08800, AT1G08890, AT1G09060, AT1G09170, AT1G09190,
AT1G09250, AT1G09300, AT1G09370, AT1G09400, AT1G09410, AT1G09680, AT1G09812, AT1G09820, AT1G09870, AT1G09880, AT1G10040, AT1G10090, AT1G10140, AT1G10340, AT1G10380, AT1G10385, AT1G10400, AT1G10610, AT1G10640, AT1G10750, AT1G10810, AT1G10880, AT1G10890, AT1G11030, AT1G11040,
AT1G11070, AT1G11160, AT1G11330, AT1G11340, AT1G11380, AT1G11410, AT1G11440, AT1G11482, AT1G11520, AT1G11572, AT1G11608, AT1G11620, AT1G11690, AT1G11770, AT1G11810, AT1G11850, AT1G11860, AT1G11915, AT1G11990, AT1G12080, AT1G12244, AT1G12290, AT1G12470, AT1G12590, AT1G12850,
AT1G12855, AT1G12870, AT1G12960, AT1G13050, AT1G13195, AT1G13200, AT1G13230, AT1G13310, AT1G13360, AT1G13370, AT1G13380, AT1G13410, AT1G13485, AT1G13520, AT1G13610, AT1G13630, AT1G13640, AT1G13670, AT1G13755, AT1G13920, AT1G13930, AT1G13970, AT1G14048, AT1G14120, AT1G14160,
AT1G14200, AT1G14250, AT1G14260, AT1G14270, AT1G14300, AT1G14340, AT1G14390, AT1G14686, AT1G14688, AT1G14710, AT1G14730, AT1G14780, AT1G14970, AT1G15125, AT1G15450, AT1G15560, AT1G15760, AT1G15850, AT1G15920, AT1G16170, AT1G16225, AT1G16320, AT1G16515, AT1G16560, AT1G16680,
AT1G16705, AT1G16740, AT1G16760, AT1G16770, AT1G16858, AT1G16860, AT1G16905, AT1G16950, AT1G17010, AT1G17080, AT1G17130, AT1G17160, AT1G17270, AT1G17340, AT1G17345, AT1G17360, AT1G17400, AT1G17430, AT1G17510, AT1G17600, AT1G17620, AT1G17744, AT1G17780, AT1G17850, AT1G18120,
AT1G18130, AT1G18191, AT1G18382, AT1G18390, AT1G18470, AT1G18490, AT1G18810, AT1G18871, AT1G18960, AT1G19020, AT1G19040, AT1G19086, AT1G19115, AT1G19160, AT1G19170, AT1G19200, AT1G19230, AT1G19260, AT1G19340, AT1G19390, AT1G19410, AT1G19415, AT1G19420, AT1G19530, AT1G19540,
AT1G19560, AT1G19620, AT1G19835, AT1G19990, AT1G20120, AT1G20130, AT1G20180, AT1G20240, AT1G20270, AT1G20280, AT1G20320, AT1G20360, AT1G20500, AT1G20520, AT1G20530, AT1G20540, AT1G20735, AT1G20740, AT1G20750, AT1G20790, AT1G20795, AT1G20810, AT1G20920, AT1G20940, AT1G21000,
AT1G21220, AT1G21260, AT1G21330, AT1G21340, AT1G21400, AT1G21470, AT1G21480, AT1G21510, AT1G21528, AT1G21529, AT1G21790, AT1G21920, AT1G21975, AT1G21990, AT1G22060, AT1G22080, AT1G22160, AT1G22230, AT1G22290, AT1G22420, AT1G22550, AT1G22570, AT1G22600, AT1G22660, AT1G22670,
AT1G22885, AT1G23000, AT1G23030, AT1G23037, AT1G23040, AT1G23149, AT1G23150, AT1G23170, AT1G23200, AT1G23230, AT1G23250, AT1G23270, AT1G23390, AT1G23410, AT1G23510, AT1G23520, AT1G23560, AT1G23710, AT1G23724, AT1G23830, AT1G24110, AT1G24212, AT1G24220, AT1G24230, AT1G24256,
AT1G24320, AT1G24420, AT1G24430, AT1G24485, AT1G24575, AT1G24580, AT1G25240, AT1G25300, AT1G25530, AT1G26140, AT1G26170, AT1G26200, AT1G26290, AT1G26390, AT1G26400, AT1G26410, AT1G26420, AT1G26500, AT1G26610, AT1G26620, AT1G26640, AT1G26680, AT1G26690, AT1G26720, AT1G26730,
AT1G26790, AT1G26800, AT1G26850, AT1G26890, AT1G26900, AT1G26970, AT1G27040, AT1G27050, AT1G27260, AT1G27270, AT1G27285, AT1G27290, AT1G27490, AT1G27710, AT1G27860, AT1G27930, AT1G28000, AT1G28020, AT1G28030, AT1G28040, AT1G28090, AT1G28100, AT1G28180, AT1G28250, AT1G28260,
AT1G28281, AT1G28323, AT1G28327, AT1G28570, AT1G28580, AT1G28590, AT1G28591, AT1G28600, AT1G28610, AT1G28620, AT1G28640, AT1G28650, AT1G28660, AT1G28685, AT1G28700, AT1G28720, AT1G28860, AT1G29010, AT1G29020, AT1G29025, AT1G29080, AT1G29090, AT1G29100, AT1G29140, AT1G29200,
AT1G29450, AT1G29460, AT1G29475, AT1G29490, AT1G29500, AT1G29560, AT1G29570, AT1G29580, AT1G29630, AT1G29640, AT1G29660, AT1G29715, AT1G29720, AT1G29730, AT1G30016, AT1G30050, AT1G30080, AT1G30130, AT1G30170, AT1G30180, AT1G30190, AT1G30250, AT1G30282, AT1G30320, AT1G30350,
AT1G30440, AT1G30455, AT1G30590, AT1G30660, AT1G30670, AT1G30680, AT1G30700, AT1G30710, AT1G30750, AT1G30755, AT1G30780, AT1G30790, AT1G30820, AT1G30830, AT1G30845, AT1G30860, AT1G30880, AT1G30910, AT1G30925, AT1G30930, AT1G30935, AT1G30940, AT1G30945, AT1G31080, AT1G31093,
AT1G31300, AT1G31319, AT1G31370, AT1G31390, AT1G31450, AT1G31490, AT1G31530, AT1G31550, AT1G31670, AT1G31720, AT1G31760, AT1G31870, AT1G31935, AT1G32030, AT1G32090, AT1G32172, AT1G32250, AT1G32390, AT1G32470, AT1G32680, AT1G32700, AT1G32780, AT1G32860, AT1G32890, AT1G32910,
AT1G32920, AT1G32970, AT1G32975, AT1G32980, AT1G33000, AT1G33030, AT1G33230, AT1G33290, AT1G33320, AT1G33350, AT1G33440, AT1G33530, AT1G33600, AT1G33700, AT1G33709, AT1G33710, AT1G33740, AT1G33813, AT1G33890, AT1G33910, AT1G33925, AT1G33930, AT1G33970, AT1G34050, AT1G34070,
AT1G34100, AT1G34110, AT1G34420, AT1G34490, AT1G34500, AT1G34530, AT1G34545, AT1G34570, AT1G34575, AT1G35050, AT1G35320, AT1G35330, AT1G35350, AT1G35360, AT1G35420, AT1G35535, AT1G36070, AT1G36110, AT1G36220, AT1G36260, AT1G36420, AT1G36880, AT1G36936, AT1G37113, AT1G38430,
AT1G40470, AT1G41760, AT1G41835, AT1G42490, AT1G42700, AT1G42703, AT1G42980, AT1G43000, AT1G43010, AT1G43020, AT1G43030, AT1G43040, AT1G43600, AT1G43630, AT1G43781, AT1G43785, AT1G43810, AT1G43835, AT1G43895, AT1G43900, AT1G43910, AT1G44080, AT1G44094, AT1G44120, AT1G44130,
AT1G44160, AT1G44180, AT1G44191, AT1G44382, AT1G44414, AT1G44760, AT1G44830, AT1G45063, AT1G45140, AT1G45180, AT1G45545, AT1G45688, AT1G46192, AT1G46840, AT1G47300, AT1G47350, AT1G47389, AT1G47530, AT1G47570, AT1G47610, AT1G47625, AT1G47705, AT1G47885, AT1G48220, AT1G48230,
AT1G48250, AT1G48400, AT1G48405, AT1G48422, AT1G48510, AT1G48530, AT1G48598, AT1G48610, AT1G48640, AT1G48670, AT1G48745, AT1G48810, AT1G48830, AT1G48870, AT1G48980, AT1G49032, AT1G49050, AT1G49110, AT1G49250, AT1G49260, AT1G49280, AT1G49290, AT1G49350, AT1G49390, AT1G49450,
AT1G49470, AT1G49520, AT1G49560, AT1G49730, AT1G49750, AT1G49900, AT1G49960, AT1G49975, AT1G50040, AT1G50070, AT1G50080, AT1G50100, AT1G50120, AT1G50210, AT1G50280, AT1G50330, AT1G50450, AT1G50470, AT1G50580, AT1G50630, AT1G50680, AT1G50870, AT1G50970, AT1G51000, AT1G51050,
AT1G51080, AT1G51110, AT1G51410, AT1G51440, AT1G51580, AT1G51670, AT1G51790, AT1G51802, AT1G51810, AT1G51860, AT1G51890, AT1G51900, AT1G51970, AT1G51990, AT1G52190, AT1G52210, AT1G52315, AT1G52343, AT1G52415, AT1G52430, AT1G52450, AT1G52490, AT1G52560, AT1G52660, AT1G52680,
AT1G52780, AT1G52820, AT1G52855, AT1G52860, AT1G52910, AT1G53010, AT1G53023, AT1G53050, AT1G53180, AT1G53290, AT1G53330, AT1G53430, AT1G53530, AT1G53543, AT1G53550, AT1G53625, AT1G53630, AT1G53640, AT1G53660, AT1G53690, AT1G53780, AT1G53820, AT1G53930, AT1G54010, AT1G54035,
AT1G54070, AT1G54200, AT1G54230, AT1G54300, AT1G54550, AT1G54600, AT1G54640, AT1G54740, AT1G54790, AT1G55030, AT1G55035, AT1G55050, AT1G55265, AT1G55380, AT1G55430, AT1G55450, AT1G55550, AT1G55604, AT1G55615, AT1G55680, AT1G55690, AT1G55700, AT1G55760, AT1G55770, AT1G55880,
AT1G56030, AT1G56040, AT1G56090, AT1G56230, AT1G56242, AT1G56400, AT1G56520, AT1G56670, AT1G56675, AT1G56710, AT1G57565, AT1G57580, AT1G57610, AT1G57630, AT1G57670, AT1G57690, AT1G57720, AT1G57790, AT1G57810, AT1G57850, AT1G58040, AT1G58120, AT1G58122, AT1G58170, AT1G58245,
AT1G59453, AT1G59550, AT1G59675, AT1G59740, AT1G59860, AT1G59865, AT1G59880, AT1G60010, AT1G60060, AT1G60095, AT1G60120, AT1G60160, AT1G60240, AT1G60320, AT1G60330, AT1G60400, AT1G60520, AT1G60590, AT1G60640, AT1G60750, AT1G61050, AT1G61060, AT1G61095, AT1G61330, AT1G61360,
AT1G61460, AT1G61575, AT1G61600, AT1G61610, AT1G61620, AT1G61660, AT1G61710, AT1G61760, AT1G61860, AT1G61880, AT1G61980, AT1G62090, AT1G62120, AT1G62130, AT1G62170, AT1G62290, AT1G62301, AT1G62320, AT1G62420, AT1G62500, AT1G62510, AT1G62550, AT1G62660, AT1G62680, AT1G62690,
AT1G62695, AT1G62780, AT1G62820, AT1G62870, AT1G62880, AT1G62950, AT1G62981, AT1G63010, AT1G63060, AT1G63100, AT1G63170, AT1G63210, AT1G63220, AT1G63350, AT1G63530, AT1G63540, AT1G63600, AT1G63750, AT1G63855, AT1G63870, AT1G63980, AT1G64020, AT1G64035, AT1G64065, AT1G64107,
AT1G64270, AT1G64290, AT1G64295, AT1G64320, AT1G64330, AT1G64385, AT1G64540, AT1G64600, AT1G64625, AT1G64680, AT1G64800, AT1G64830, AT1G64910, AT1G64920, AT1G65090, AT1G65110, AT1G65120, AT1G65130, AT1G65140, AT1G65160, AT1G65170, AT1G65342, AT1G65483, AT1G65560, AT1G65570,
AT1G65710, AT1G65810, AT1G65875, AT1G65920, AT1G66010, AT1G66060, AT1G66110, AT1G66130, AT1G66190, AT1G66210, AT1G66450, AT1G66460, AT1G66540, AT1G66660, AT1G66780, AT1G66820, AT1G66830, AT1G66852, AT1G66860, AT1G66870, AT1G66900, AT1G66920, AT1G66930, AT1G66940, AT1G66990,
AT1G67000, AT1G67020, AT1G67120, AT1G67240, AT1G67270, AT1G67328, AT1G67390, AT1G67510, AT1G67520, AT1G67570, AT1G67590, AT1G67645, AT1G67855, AT1G67856, AT1G67865, AT1G67900, AT1G68110, AT1G68200, AT1G68220, AT1G68230, AT1G68240, AT1G68330, AT1G68350, AT1G68440, AT1G68490,
AT1G68552, AT1G68568, AT1G68620, AT1G68660, AT1G68730, AT1G68735, AT1G68780, AT1G68845, AT1G68850, AT1G68940, AT1G68970, AT1G69030, AT1G69080, AT1G69160, AT1G69190, AT1G69252, AT1G69430, AT1G69460, AT1G69480, AT1G69510, AT1G69570, AT1G69572, AT1G69580, AT1G69630, AT1G69730,
AT1G69790, AT1G69840, AT1G69860, AT1G69910, AT1G69990, AT1G70000, AT1G70110, AT1G70120, AT1G70200, AT1G70250, AT1G70390, AT1G70420, AT1G70480, AT1G70550, AT1G70630, AT1G70640, AT1G70750, AT1G70820, AT1G71000, AT1G71015, AT1G71140, AT1G71280, AT1G71350, AT1G71360, AT1G71370,
AT1G71680, AT1G71940, AT1G72130, AT1G72131, AT1G72141, AT1G72270, AT1G72430, AT1G72460, AT1G72480, AT1G72490, AT1G72510, AT1G72590, AT1G72620, AT1G72640, AT1G72690, AT1G72760, AT1G72800, AT1G72810, AT1G72960, AT1G73040, AT1G73160, AT1G73320, AT1G73340, AT1G73480, AT1G73490,
AT1G73750, AT1G73760, AT1G73850, AT1G73875, AT1G73950, AT1G74010, AT1G74370, AT1G74410, AT1G74510, AT1G74545, AT1G74770, AT1G74820, AT1G74830, AT1G74870, AT1G74910, AT1G74940, AT1G75090, AT1G75180, AT1G75230, AT1G75260, AT1G75261, AT1G75290, AT1G75460, AT1G75710, AT1G75720,
AT1G75730, AT1G75800, AT1G75860, AT1G76050, AT1G76190, AT1G76240, AT1G76250, AT1G76280, AT1G76290, AT1G76370, AT1G76380, AT1G76460, AT1G76630, AT1G76770, AT1G76780, AT1G76800, AT1G76892, AT1G76980, AT1G77010, AT1G77020, AT1G77095, AT1G77260, AT1G77480, AT1G77530, AT1G77660,
AT1G77730, AT1G77770, AT1G77885, AT1G77930, AT1G77932, AT1G78010, AT1G78030, AT1G78070, AT1G78140, AT1G78210, AT1G78400, AT1G78450, AT1G78520, AT1G78640, AT1G78720, AT1G78730, AT1G78820, AT1G78940, AT1G78990, AT1G79030, AT1G79130, AT1G79190, AT1G79240, AT1G79245, AT1G79390,
AT1G79480, AT1G79520, AT1G79570, AT1G79620, AT1G79640, AT1G80120, AT1G80150, AT1G80220, AT1G80250, AT1G80320, AT1G80380, AT1G80450, AT1G80470, AT1G80530, AT1G80540, AT1G80580, AT1G80750, AT1G80831, AT1G80940, AT1G80960, AT2G01023, AT2G01220, AT2G01275, AT2G01440, AT2G01560,
AT2G01780, AT2G01810, AT2G01820, AT2G01900, AT2G01920, AT2G02030, AT2G02170, AT2G02290, AT2G02400, AT2G02430, AT2G02660, AT2G02700, AT2G02720, AT2G02770, AT2G02780, AT2G02830, AT2G02900, AT2G03200, AT2G03250, AT2G03410, AT2G03460, AT2G03500, AT2G03505, AT2G03550, AT2G03565,
AT2G03610, AT2G03667, AT2G03850, AT2G03913, AT2G03915, AT2G03972, AT2G03980, AT2G04050, AT2G04070, AT2G04080, AT2G04150, AT2G04170, AT2G04220, AT2G04250, AT2G04260, AT2G04290, AT2G04520, AT2G04790, AT2G04810, AT2G04820, AT2G04900, AT2G05020, AT2G05060, AT2G05090, AT2G05120,
AT2G05280, AT2G05294, AT2G05320, AT2G05330, AT2G05360, AT2G05420, AT2G05430, AT2G05490, AT2G05580, AT2G05750, AT2G05910, AT2G05950, AT2G05960, AT2G06060, AT2G06770, AT2G06840, AT2G06908, AT2G06910, AT2G06950, AT2G06980, AT2G07000, AT2G07420, AT2G07540, AT2G07550, AT2G07700,
AT2G08986, AT2G10220, AT2G10265, AT2G10430, AT2G10440, AT2G10450, AT2G10530, AT2G10610, AT2G10617, AT2G10710, AT2G11140, AT2G11190, AT2G11235, AT2G11623, AT2G11891, AT2G11950, AT2G12170, AT2G12320, AT2G12646, AT2G13080, AT2G13116, AT2G13274, AT2G13420, AT2G13460, AT2G13500,
AT2G13590, AT2G13623, AT2G13706, AT2G14060, AT2G14080, AT2G14090, AT2G14200, AT2G14370, AT2G14440, AT2G14500, AT2G14510, AT2G14535, AT2G14550, AT2G14570, AT2G14690, AT2G14830, AT2G14835, AT2G15045, AT2G15120, AT2G15128, AT2G15130, AT2G15300, AT2G15325, AT2G15640, AT2G15670,
AT2G15740, AT2G15760, AT2G15815, AT2G15830, AT2G15840, AT2G15910, AT2G16010, AT2G16018, AT2G16050, AT2G16210, AT2G16220, AT2G16230, AT2G16300, AT2G16310, AT2G16367, AT2G16380, AT2G16420, AT2G16460, AT2G16530, AT2G16668, AT2G16730, AT2G16750, AT2G16760, AT2G16810, AT2G16840,
AT2G17000, AT2G17010, AT2G17050, AT2G17060, AT2G17160, AT2G17170, AT2G17210, AT2G17442, AT2G17460, AT2G17477, AT2G17490, AT2G17630, AT2G17670, AT2G17710, AT2G17723, AT2G17740, AT2G17845, AT2G17960, AT2G18140, AT2G18150, AT2G18190, AT2G18193, AT2G18196, AT2G18240, AT2G18270,
AT2G18330, AT2G18340, AT2G18370, AT2G18480, AT2G18540, AT2G18570, AT2G18721, AT2G18780, AT2G18860, AT2G18890, AT2G18930, AT2G18970, AT2G19100, AT2G19200, AT2G19210, AT2G19220, AT2G19290, AT2G19310, AT2G19410, AT2G19460, AT2G19610, AT2G19740, AT2G19825, AT2G19870, AT2G19880,
AT2G19890, AT2G19910, AT2G19920, AT2G20030, AT2G20080, AT2G20270, AT2G20350, AT2G20360, AT2G20625, AT2G20670, AT2G20720, AT2G20790, AT2G20910, AT2G20970, AT2G21210, AT2G21220, AT2G21300, AT2G21430, AT2G21480, AT2G21530, AT2G21550, AT2G21560, AT2G21640, AT2G21720, AT2G21780,
AT2G21840, AT2G21980, AT2G22080, AT2G22200, AT2G22335, AT2G22460, AT2G22620, AT2G22650, AT2G22890, AT2G22960, AT2G23200, AT2G23210, AT2G23270, AT2G23300, AT2G23400, AT2G23440, AT2G23450, AT2G23680, AT2G23710, AT2G23755, AT2G23830, AT2G23834, AT2G23870, AT2G23880, AT2G24080,
AT2G24110, AT2G24130, AT2G24140, AT2G24160, AT2G24170, AT2G24310, AT2G24370, AT2G24390, AT2G24420, AT2G24460, AT2G24510, AT2G24560, AT2G24680, AT2G24700, AT2G24760, AT2G24791, AT2G24800, AT2G24945, AT2G25015, AT2G25040, AT2G25050, AT2G25052, AT2G25185, AT2G25200, AT2G25220,
AT2G25300, AT2G25310, AT2G25360, AT2G25380, AT2G25460, AT2G25500, AT2G25520, AT2G25565, AT2G25605, AT2G25735, AT2G25790, AT2G25975, AT2G26030, AT2G26130, AT2G26210, AT2G26240, AT2G26390, AT2G26440, AT2G26450, AT2G26490, AT2G26680, AT2G26695, AT2G26750, AT2G26850, AT2G26865,
AT2G27060, AT2G27130, AT2G27180, AT2G27270, AT2G27280, AT2G27310, AT2G27410, AT2G27420, AT2G27505, AT2G27520, AT2G27680, AT2G27730, AT2G27750, AT2G27770, AT2G27980, AT2G28085, AT2G28090, AT2G28130, AT2G28200, AT2G28270, AT2G28280, AT2G28390, AT2G28490, AT2G28570, AT2G28580,
AT2G28590, AT2G28690, AT2G28720, AT2G28770, AT2G28780, AT2G28810, AT2G29010, AT2G29020, AT2G29040, AT2G29160, AT2G29180, AT2G29220, AT2G29250, AT2G29280, AT2G29300, AT2G29360, AT2G29370, AT2G29610, AT2G29620, AT2G29770, AT2G29780, AT2G29790, AT2G29800, AT2G29820, AT2G29860,
AT2G29870, AT2G29930, AT2G30060, AT2G30090, AT2G30230, AT2G30300, AT2G30310, AT2G30505, AT2G30540, AT2G30550, AT2G30560, AT2G30600, AT2G30830, AT2G30942, AT2G31040, AT2G31050, AT2G31130, AT2G31210, AT2G31220, AT2G31345, AT2G31410, AT2G31460, AT2G31550, AT2G31560, AT2G31725,
AT2G31850, AT2G31862, AT2G31990, AT2G32050, AT2G32070, AT2G32140, AT2G32235, AT2G32295, AT2G32315, AT2G32320, AT2G32350, AT2G32360, AT2G32500, AT2G32550, AT2G32750, AT2G32820, AT2G32970, AT2G33090, AT2G33160, AT2G33170, AT2G33180, AT2G33190, AT2G33280, AT2G33300, AT2G33320,
AT2G33350, AT2G33370, AT2G33420, AT2G33430, AT2G33680, AT2G33780, AT2G33850, AT2G33855, AT2G34000, AT2G34010, AT2G34020, AT2G34030, AT2G34080, AT2G34170, AT2G34238, AT2G34240, AT2G34270, AT2G34280, AT2G34300, AT2G34340, AT2G34360, AT2G34380, AT2G34530, AT2G34540, AT2G34610,
AT2G34620, AT2G34655, AT2G34740, AT2G34820, AT2G34890, AT2G34910, AT2G34930, AT2G34990, AT2G35080, AT2G35360, AT2G35380, AT2G35382, AT2G35420, AT2G35430, AT2G35480, AT2G35585, AT2G35615, AT2G35680, AT2G35760, AT2G35900, AT2G35945, AT2G36355, AT2G36540, AT2G36650, AT2G36690,
AT2G36695, AT2G36700, AT2G36770, AT2G36780, AT2G36815, AT2G36916, AT2G36920, AT2G37150, AT2G37290, AT2G37370, AT2G37470, AT2G37660, AT2G37750, AT2G37820, AT2G37840, AT2G37910, AT2G37950, AT2G38150, AT2G38240, AT2G38250, AT2G38365, AT2G38390, AT2G38410, AT2G38500, AT2G38590,
AT2G38646, AT2G38790, AT2G38800, AT2G38820, AT2G38920, AT2G38950, AT2G39000, AT2G39110, AT2G39210, AT2G39300, AT2G39360, AT2G39490, AT2G39690, AT2G39710, AT2G39790, AT2G39850, AT2G39855, AT2G39860, AT2G40116, AT2G40130, AT2G40230, AT2G40250, AT2G40350, AT2G40360, AT2G40390,
AT2G40450, AT2G40560, AT2G40630, AT2G40680, AT2G40780, AT2G40820, AT2G40910, AT2G40925, AT2G40980, AT2G40990, AT2G41150, AT2G41330, AT2G41415, AT2G41445, AT2G41473, AT2G41610, AT2G41770, AT2G41780, AT2G41930, AT2G41945, AT2G41970, AT2G42180, AT2G42300, AT2G42350, AT2G42370,
AT2G42450, AT2G42460, AT2G42470, AT2G42480, AT2G42520, AT2G42550, AT2G42560, AT2G42730, AT2G42835, AT2G42860, AT2G42900, AT2G42930, AT2G42980, AT2G42990, AT2G43120, AT2G43150, AT2G43160, AT2G43180, AT2G43230, AT2G43240, AT2G43340, AT2G43700, AT2G43730, AT2G43745, AT2G43860,
AT2G43880, AT2G43890, AT2G43930, AT2G43960, AT2G44130, AT2G44140, AT2G44220, AT2G44230, AT2G44255, AT2G44260, AT2G44320, AT2G44360, AT2G44370, AT2G44380, AT2G44390, AT2G44410, AT2G44430, AT2G44580, AT2G44670, AT2G44730, AT2G44735, AT2G44760, AT2G44770, AT2G44780, AT2G44830,
AT2G44930, AT2G45040, AT2G45120, AT2G45220, AT2G45300, AT2G45406, AT2G45530, AT2G45720, AT2G45730, AT2G45750, AT2G45840, AT2G45850, AT2G45940, AT2G46140, AT2G46150, AT2G46170, AT2G46308, AT2G46420, AT2G46493, AT2G46494, AT2G46600, AT2G46780, AT2G46850, AT2G46940, AT2G47010,
AT2G47090, AT2G47310, AT2G47560, AT2G47670, AT2G47740, AT2G47870, AT2G47970, AT2G48030, AT2G48075, AT3G01030, AT3G01085, AT3G01190, AT3G01270, AT3G01311, AT3G01319, AT3G01322, AT3G01324, AT3G01430, AT3G01490, AT3G01513, AT3G01630, AT3G01660, AT3G01705, AT3G01750, AT3G01790
